# Hemolytic uremic syndrome

Organism: Homo sapiens
Source: Enrichr library Rare Diseases AutoRIF ARCHS4 Predictions
Set type: genes associated with a disease
Resource: https://amp.pharm.mssm.edu/geneshot/

Genes (200):
A1CF, AADAC, ABCB11, ABCB4, ABCG5, ABCG8, ACOT12, ACOX2, ACSM2A, ACSM2B, ACSM5, ADH1A, ADH1B, ADH1C, ADH4, ADH6, AFM, AGT, AGXT, AGXT2, AKR1C4, ALB, ALDH4A1, AMBP, AMDHD1,
ANG, ANGPTL3, AOX1, APCS, APOA5, APOC1, APOC2, APOC3, APOC4-APOC2, APOF, APOH, ARG1, ARHGEF10L, ASGR1, ASGR2, ASL, BAAT, BHMT, BHMT2, C1R, C1RL, C1S, C2, C3, C3P1,
C4A, C4B, C4BPA, C5, C6, C8A, C8B, C9, CES1, CFB, CFH, CFHR1, CFHR2, CFHR3, CFHR4, CFHR5, CFI, CP, CPB2, CYP27A1, CYP2A6, CYP2B6, CYP2C18, CYP2C8, CYP2C9,
CYP2D6, CYP2E1, CYP4A11, CYP4A22, CYP4F2, CYP8B1, DPYS, EHHADH, EPHX1, F11, F12, F13B, F2, F5, F7, F9, FCN2, FGA, FGB, FGG, FGL1, FMO3, FMO5, FTCD, FURIN,
G6PC1, GBP7, GCKR, GJB1, GLYAT, GLYCTK, GNMT, GYS2, H6PD, HAO1, HAO2, HGD, HGFAC, HP, HPD, HPN, HPR, HPX, HRG, HSD17B6, INHBC, ITIH1, ITIH2, ITIH3, ITIH4,
KNG1, LPA, LRG1, MASP2, MAT1A, MBL2, MLXIPL, MST1, MST1P2, MTND4P20, NAT2, NR1H4, NR1I2, NUCB1, ORM1, ORM2, OSGIN1, OTC, PAH, PC, PCK1, PCK2, PGLYRP2, PLG, PLGLB2,
PON1, POR, PROC, PRODH2, RBP5, RGN, RP11-35N6.6, RP4-608O15.3, RP5-966M1.6, SAA4, SDS, SEC16B, SELENOP, SERPINA1, SERPINA11, SERPINA3, SERPINA4, SERPINA7, SERPINC1, SERPIND1, SERPINF2, SERPING1, SHMT1, SLC10A1, SLC22A1,
SLC22A7, SLC25A47, SLC27A2, SLC28A1, SLC2A2, SLC38A3, SLC39A14, SLCO1B1, TAT, TDO2, TF, TFR2, TMBIM1, TMEM176A, TMPRSS6, TMT1A, UGT1A1, UGT1A3, UGT1A4, UGT2B10, UGT2B4, UGT2B7, UROC1, VNN1, VTN
